Organism: Gallus gallus
Source: Gene Ontology annotations
Aspect: molecular function
Evidence codes: IBA biological aspect of ancestor; IEA electronic annotation

Genes annotated directly (2):
- SLC6A14 (solute carrier family 6 member 14): enables, IBA
- SLC22A5 (solute carrier family 22 member 5): enables, IEA

GO term: (R)-carnitine transmembrane transporter activity
Enables the transfer of (R)-carnitine from one side of a membrane to the other.
Identifier: GO:1901235
Parent terms: is a carnitine transmembrane transporter activity
